Organism: Mus musculus
Source: Alliance of Genome Resources disease annotations
Further genes annotated only to more specific terms: 327
Evidence codes: IEA electronic annotation; TAS traceable author statement

Associated genes (130):
- Abl1 (Abl proto-oncogene 1, non-receptor tyrosine kinase): implicated via orthology, IEA based on ABL1 (Hsa)
- Adamts19 (ADAM metallopeptidase with thrombospondin type 1 motif 19): implicated via orthology, IEA based on ADAMTS19 (Hsa)
- Adcy2 (adenylate cyclase 2): implicated via orthology, IEA based on adcy2a (Dre)
- Add1 (adducin 1): implicated via orthology, IEA based on ADD1 (Hsa)
- Ash2l (ASH2 like histone lysine methyltransferase complex subunit): implicated via orthology, IEA based on ash2 (Dme)
- Axin2 (axin 2): implicated via orthology, IEA based on axin2 (Dre)
- b2b1639Clo: implicated, TAS (b2b1639Clo)
- b2b243.1Clo: implicated, TAS (b2b243.1Clo)
- b2b243Clo: implicated, TAS (b2b243Clo)
- b2b520Clo: implicated, TAS (b2b520Clo)
- b2b913Clo: implicated, TAS (b2b913Clo)
- Bhmt2 (betaine-homocysteine methyltransferase 2): implicated via orthology, IEA based on BHMT2 (Hsa)
- Cacna1d (calcium channel, voltage-dependent, L type, alpha 1D subunit): implicated via orthology, IEA based on cacna1db (Dre)
- Cdc34 (cell division cycle 34): implicated via orthology, IEA based on CDC34 (Sce)
- Cdc34b (cell division cycle 34B): implicated via orthology, IEA based on CDC34 (Sce)
- Chd6 (chromodomain helicase DNA binding protein 6): implicated via orthology, IEA based on kis (Dme)
- Chd7 (chromodomain helicase DNA binding protein 7): implicated via orthology, IEA based on kis (Dme)
- Chd8 (chromodomain helicase DNA binding protein 8): implicated via orthology, IEA based on kis (Dme)
- Chd9 (chromodomain helicase DNA binding protein 9): implicated via orthology, IEA based on kis (Dme)
- Cited2 (Cbp/p300-interacting transactivator, with Glu/Asp-rich carboxy-terminal domain, 2): implicated via orthology, IEA based on cited2 (Dre)
- Cma1 (chymase 1, mast cell): marker via orthology, IEA based on CMA1 (Hsa)
- Col6a2 (collagen, type VI, alpha 2): implicated via orthology, IEA based on COL6A2 (Hsa)
- Cripto (cripto, EGF-CFC family member): implicated via orthology, IEA based on CRIPTO (Hsa)
- Dnmt1 (DNA methyltransferase 1): marker via orthology, IEA based on Dnmt1 (Rno)
- Dnmt3a (DNA methyltransferase 3A): marker via orthology, IEA based on Dnmt3a (Rno)
- Dnmt3b (DNA methyltransferase 3B): marker via orthology, IEA based on Dnmt3b (Rno)
- Dpy30 (dpy-30, histone methyltransferase complex regulatory subunit): implicated via orthology, IEA based on Dpy-30L1 (Dme)
- Ece1 (endothelin converting enzyme 1): implicated via orthology, IEA based on ECE1 (Hsa)
- Egr4 (early growth response 4): implicated via orthology, IEA based on egr4 (Dre)
- Fabp3 (fatty acid binding protein 3, muscle and heart): implicated via orthology, IEA based on fabp3 (Dre)
- Foxh1 (forkhead box H1): implicated via orthology, IEA based on FOXH1 (Hsa)
- Foxj1 (forkhead box J1): implicated, TAS (Foxj1<tm1.1(cre/ERT2/GFP)Htg>) PMID:37158461
- Foxp1 (forkhead box P1): implicated via orthology, IEA based on FOXP1 (Hsa)
- Gata4 (GATA binding protein 4): marker via orthology, IEA based on Gata4 (Rno) | implicated via orthology, IEA based on GATA4 (Hsa)
- Gata5 (GATA binding protein 5): implicated via orthology, IEA based on GATA5 (Hsa)
- Gata6 (GATA binding protein 6): implicated via orthology, IEA based on GATA6 (Hsa)
- Gdf1 (growth differentiation factor 1): implicated via orthology, IEA based on GDF1 (Hsa)
- Gnptab (N-acetylglucosamine-1-phosphate transferase, alpha and beta subunits): implicated via orthology, IEA based on gnptab (Dre)
- Gpx3 (glutathione peroxidase 3): implicated via orthology, IEA based on GPX3 (Hsa)
- Gstm1 (glutathione S-transferase, mu 1): implicated via orthology, IEA based on GSTM1 (Hsa)
- Gstm2 (glutathione S-transferase, mu 2): implicated via orthology, IEA based on GSTM1 (Hsa)
- Gstm3 (glutathione S-transferase, mu 3): implicated via orthology, IEA based on GSTM1 (Hsa)
- Gstm6 (glutathione S-transferase, mu 6): implicated via orthology, IEA based on GSTM1 (Hsa)
- Gstp1 (glutathione S-transferase, pi 1): implicated via orthology, IEA based on GSTP1 (Hsa)
- Gstp2 (glutathione S-transferase, pi 2): implicated via orthology, IEA based on GSTP1 (Hsa)
- Gstp3 (glutathione S-transferase pi 3): implicated via orthology, IEA based on GSTP1 (Hsa)
- Gstt1 (glutathione S-transferase, theta 1): implicated via orthology, IEA based on GSTT1 (Hsa)
- Hcfc1 (host cell factor C1): implicated via orthology, IEA based on Hcf (Dme)
- Hcfc2 (host cell factor C2): implicated via orthology, IEA based on Hcf (Dme)
- Hspg2 (perlecan (heparan sulfate proteoglycan 2)): implicated via orthology, IEA based on trol (Dme)
- Ifngr2 (interferon gamma receptor 2): implicated via orthology, IEA based on IFNGR2 (Hsa)
- Irx1 (Iroquois homeobox 1): implicated via orthology, IEA based on IRX1 (Hsa)
- Isl1 (ISL1 transcription factor, LIM/homeodomain): implicated via orthology, IEA based on ISL1 (Hsa)
- Itpr1 (inositol 1,4,5-trisphosphate receptor 1): implicated via orthology, IEA based on itpr1b (Dre)
- Jag1 (jagged 1): implicated via orthology, IEA based on JAG1 (Hsa)
- Kmt2a (lysine (K)-specific methyltransferase 2A): implicated via orthology, IEA based on trx (Dme)
- Kmt2b (lysine (K)-specific methyltransferase 2B): implicated via orthology, IEA based on trx (Dme)
- Kmt2c (lysine (K)-specific methyltransferase 2C): implicated via orthology, IEA based on Lpt (Dme)
- Kmt2d (lysine (K)-specific methyltransferase 2D): implicated via orthology, IEA based on trr (Dme)
- Lefty2 (left-right determination factor 2): implicated via orthology, IEA based on LEFTY2 (Hsa)
- Lmna (lamin A): implicated via orthology, IEA based on LMNA (Hsa)
- Lrp2 (low density lipoprotein receptor-related protein 2): implicated via orthology, IEA based on mgl (Dme)
- Men1 (multiple endocrine neoplasia 1): implicated via orthology, IEA based on Mnn1 (Dme)
- Mkks (McKusick-Kaufman syndrome): implicated via orthology, IEA based on MKKS (Hsa)
- Mthfr (methylenetetrahydrofolate reductase): implicated via orthology, IEA based on MTHFR (Hsa)
- Mybpc1 (myosin binding protein C, slow-type): implicated via orthology, IEA based on MnM (Dme)
- Mybpc2 (myosin binding protein C, fast-type): implicated via orthology, IEA based on MnM (Dme)
- Mybpc3 (myosin binding protein C, cardiac): implicated via orthology, IEA based on MnM (Dme)
- Myh7 (myosin, heavy polypeptide 7, cardiac muscle, beta): implicated via orthology, IEA based on MYH7 (Hsa)
- Myocd (myocardin): implicated via orthology, IEA based on Myocd (Rno)
- Myrf (myelin regulatory factor): implicated via orthology, IEA based on MYRF (Hsa)
- Naa15 (N(alpha)-acetyltransferase 15, NatA auxiliary subunit): implicated via orthology, IEA based on NAT1 (Sce)
- Naa16 (N(alpha)-acetyltransferase 16, NatA auxiliary subunit): implicated via orthology, IEA based on NAT1 (Sce)
- Nfatc1 (nuclear factor of activated T cells, cytoplasmic, calcineurin dependent 1): implicated via orthology, IEA based on NFATC1 (Hsa)
- Nkx2-3 (NK2 homeobox 3): implicated via orthology, IEA based on tin (Dme)
- Nkx2-5 (NK2 homeobox 5): implicated, TAS (Nkx2-5<tm1.1Burg>) PMID:28302382; TAS (Nkx2-5<tm1.1Hkas>) PMID:25028484; TAS (Nkx2-5<tm1.1Hkas>) PMID:26226998 | implicated via orthology, IEA based on NKX2-5 (Hsa), tin (Dme)
- Nkx2-6 (NK2 homeobox 6): implicated via orthology, IEA based on NKX2-6 (Hsa), tin (Dme)
- Nono (non-POU-domain-containing, octamer binding protein): implicated via orthology, IEA based on NONO (Hsa)
- Notch1 (notch 1): implicated via orthology, IEA based on NOTCH1 (Hsa)
- Nphp4 (nephronophthisis 4 (juvenile) homolog (human)): implicated via orthology, IEA based on NPHP4 (Hsa)
- Nppb (natriuretic peptide type B): marker via orthology, IEA based on NPPB (Hsa)
- Nr2f2 (nuclear receptor subfamily 2, group F, member 2): implicated via orthology, IEA based on NR2F2 (Hsa)
- Paxip1 (PAX interacting (with transcription-activation domain) protein 1): implicated via orthology, IEA based on Ptip (Dme)
- Pbx3 (pre B cell leukemia homeobox 3): implicated via orthology, IEA based on PBX3 (Hsa)
- Pdss2 (prenyl (solanesyl) diphosphate synthase, subunit 2): implicated via orthology, IEA based on Pdss2 (Dme)
- Plcb2 (phospholipase C, beta 2): implicated via orthology, IEA based on plcb2 (Dre)
- Plxnd1 (plexin D1): implicated via orthology, IEA based on PLXND1 (Hsa)
- Prkd1 (protein kinase D1): implicated via orthology, IEA based on PRKD1 (Hsa)
- Psmd7 (proteasome (prosome, macropain) 26S subunit, non-ATPase, 7): implicated via orthology, IEA based on Rpn8 (Dme)
- Rad21 (RAD21 cohesin complex component): implicated via orthology, IEA based on rad21a (Dre)
- Rbbp5 (retinoblastoma binding protein 5, histone lysine methyltransferase complex subunit): implicated via orthology, IEA based on Rbbp5 (Dme)
- Rbfox2 (RNA binding protein, fox-1 homolog (C. elegans) 2): implicated via orthology, IEA based on RBFOX2 (Hsa)
- Rere (arginine glutamic acid dipeptide (RE) repeats): implicated via orthology, IEA based on RERE (Hsa)
- Rfc1 (replication factor C (activator 1) 1): implicated via orthology, IEA based on RFC1 (Hsa)
- Rnf20 (ring finger protein 20): implicated via orthology, IEA based on Bre1 (Dme)
- Rnf40 (ring finger protein 40): implicated via orthology, IEA based on Bre1 (Dme)
- Rnf41 (ring finger protein 41): implicated via orthology, IEA based on RNF41 (Hsa)
- Rpl13 (ribosomal protein L13): implicated via orthology, IEA based on RpL13 (Dme)
- Rpl14 (ribosomal protein L14): implicated via orthology, IEA based on RpL14 (Dme)
- Rps24 (ribosomal protein S24): implicated via orthology, IEA based on RpS24 (Dme)
- Rxra (retinoid X receptor alpha): implicated, TAS (Rxra<tm1Rev>) PMID:8823298
- Sap130 (Sin3A associated protein 130): implicated, TAS (Sap130<b2b635.2Clo>) PMID:28530678
- Smad2 (SMAD family member 2): implicated via orthology, IEA based on SMAD2 (Hsa)
- Smyd4 (SET and MYND domain containing 4): implicated via orthology, IEA based on smyd4 (Dre)
- Son (Son DNA binding protein): implicated via orthology, IEA based on Son (Dme)
- Sp4 (trans-acting transcription factor 4): implicated via orthology, IEA based on SP4 (Hsa)
- Tab2 (TGF-beta activated kinase 1/MAP3K7 binding protein 2): implicated via orthology, IEA based on TAB2 (Hsa)
- Tbx1 (T-box 1): implicated via orthology, IEA based on TBX1 (Hsa)
- Tbx2 (T-box 2): implicated via orthology, IEA based on tbx2a (Dre), tbx2b (Dre); IEA based on TBX2 (Hsa)
- Tbx20 (T-box 20): implicated via orthology, IEA based on TBX20 (Hsa); IEA based on H15 (Dme), mid (Dme) | marker via orthology, IEA based on TBX20 (Hsa)
- Tkt (transketolase): implicated via orthology, IEA based on TKT (Hsa)
- Tll1 (tolloid-like): implicated via orthology, IEA based on TLL1 (Hsa)
- Tmem260 (transmembrane protein 260): implicated via orthology, IEA based on TMEM260 (Hsa)
- Trip11 (thyroid hormone receptor interactor 11): implicated via orthology, IEA based on trip11 (Dre)
- Ube2a (ubiquitin-conjugating enzyme E2A): implicated via orthology, IEA based on Ubc6 (Dme)
- Ube2b (ubiquitin-conjugating enzyme E2B): implicated via orthology, IEA based on Ubc6 (Dme)
- Ube2g1 (ubiquitin-conjugating enzyme E2G 1): implicated via orthology, IEA based on CDC34 (Sce)
- Ube2r2 (ubiquitin-conjugating enzyme E2R 2): implicated via orthology, IEA based on CDC34 (Sce)
- Usp17la (ubiquitin specific peptidase 17-like A): implicated via orthology, IEA based on scny (Dme)
- Usp17lb (ubiquitin specific peptidase 17-like B): implicated via orthology, IEA based on scny (Dme)
- Usp17lc (ubiquitin specific peptidase 17-like C): implicated via orthology, IEA based on scny (Dme)
- Usp17ld (ubiquitin specific peptidase 17-like D): implicated via orthology, IEA based on scny (Dme)
- Usp17le (ubiquitin specific peptidase 17-like E): implicated via orthology, IEA based on scny (Dme)
- Usp36 (ubiquitin specific peptidase 36): implicated via orthology, IEA based on scny (Dme)
- Usp42 (ubiquitin specific peptidase 42): implicated via orthology, IEA based on scny (Dme)
- Vegfa (vascular endothelial growth factor A): implicated via orthology, IEA based on VEGFA (Hsa)
- Wdr5 (WD repeat domain 5): implicated via orthology, IEA based on wds (Dme)
- Wdr5b (WD repeat domain 5B): implicated via orthology, IEA based on wds (Dme)
- Wdr82 (WD repeat domain containing 82): implicated via orthology, IEA based on Wdr82 (Dme)
- Wt1 (WT1 transcription factor): implicated via orthology, IEA based on WT1 (Hsa)

Disease: congenital heart disease
A physical disorder that is characterized by problems with the heart's structure that are present at birth.
Identifier: DOID:1682
Synonyms: congenital anomaly of cardiovascular system; congenital anomaly of heart; CONGENITAL HEART ANOMALIES; congenital heart defect; congenital heart defects; Heart Abnormalities
Parent terms: is a physical disorder; is a heart disease; is a Cardiovascular Abnormalities; is a Developmental Disease
Child terms with annotated genes: arrhythmogenic right ventricular cardiomyopathy (23); Barth syndrome (4); visceral heterotaxy (64); hydrolethalus syndrome (2); coarctation of the aorta (3); cardiofaciocutaneous syndrome (4); Simpson-Golabi-Behmel syndrome type 1 (1); Ohdo syndrome (2); Holt-Oram syndrome (3); 3MC syndrome 3 (1); dextro-looped transposition of the great arteries (9); impaired intellectual development and distinctive facial features with or without cardiac defects (1); craniofaciocardiohepatic syndrome (1); Li-Takada-Miyake syndrome (1); tricuspid atresia (1); aortic valve disease 1 (3); Larsen-like syndrome B3GAT3 type (1); Kleefstra syndrome (4); aortic valve disease 3 (1); McKusick-Kaufman syndrome (1); congenital heart defects, hamartomas of tongue, and polysyndactyly (1); cleft palate, cardiac defects, and intellectual disability (1); pancreatic hypoplasia-diabetes-congenital heart disease syndrome (1); X-linked cardiac valvular dysplasia (1); TARP syndrome (1); Frank-Ter Haar syndrome (1); Aarskog syndrome (5); CHIME syndrome (1); congenital heart defects, dysmorphic facial features, and intellectual developmental disorder (1); patent ductus arteriosus (14); Ebstein anomaly (1); Noonan syndrome with multiple lentigines (4); Marfan syndrome (26); VACTERL association (9); heart septal defect (67); long QT syndrome (28); Noonan syndrome (28); Turner syndrome (3); Wolff-Parkinson-White syndrome (6); scimitar syndrome (2); Isolated Noncompaction of the Ventricular Myocardium (18); 22q11 Deletion Syndrome (41); Congenital Heart Defects, X-Linked (1); Cardiac Valvular Dysplasia (3); Congenital Heart Defects, Multiple Types (2); Alagille syndrome (2); dextrocardia (20); hypoplastic left heart syndrome (17)
